Gene list: MP:0000704 abnormal thymus development
Species: Mus musculus
Database: Enrichr library MGI Mammalian Phenotype 2017
Set type: genes associated with a phenotype

Genes (13):
- Ank1 (ankyrin 1, erythroid)
- Cbx4 (chromobox 4)
- Crkl (Crk like proto-oncogene, adaptor protein)
- Fgfr2 (fibroblast growth factor receptor 2)
- Ikzf1 (IKAROS family zinc finger 1)
- Il13ra1 (interleukin 13 receptor, alpha 1)
- Jmjd6 (jumonji domain containing 6)
- Kat6a (K(lysine) acetyltransferase 6A)
- Tbx1 (T-box 1)
- Ptpn6 (protein tyrosine phosphatase, non-receptor type 6)
- Ripply3 (ripply transcriptional repressor 3)
- Twsg1 (twisted gastrulation BMP signaling modulator 1)
- Zeb1 (zinc finger E-box binding homeobox 1)
